# early distal tubule

Organism: Mus musculus
Source: Alliance of Genome Resources curated wild-type expression
Aspect: anatomical structure

Genes expressed here (2):
- Bmp2 (bone morphogenetic protein 2): (TS21, RNA in situ) PMID:9056639
- Bmp7 (bone morphogenetic protein 7): (TS21, RNA in situ) PMID:9056639

Identifier: EMAPA:27788
Parent terms: is a renal tubule
